Organism: Xenopus laevis
Source: Alliance of Genome Resources disease annotations
Evidence codes: IEA electronic annotation

Associated genes (2):
- hs6st2.L (heparan sulfate 6-O-sulfotransferase 2 L homeolog): implicated via orthology, IEA based on HS6ST2 (Hsa)
- hs6st2.S (heparan sulfate 6-O-sulfotransferase 2 S homeolog): implicated via orthology, IEA based on HS6ST2 (Hsa)

Disease: Paganini-Miozzo syndrome
A syndromic X-linked intellectual disability characterized by global developmental delay, impaired intellectual development, high myopia, and mild dysmorphic facial features that has material basis in hemizygous mutation in the HS6ST2 gene on chromosome Xq26.2.
Identifier: DOID:0111843
Synonyms: HS6ST2-RELATED CONDITION; MENTAL RETARDATION, X-LINKED, SYNDROMIC, PAGANINI-MIOZZO TYPE; MRXSPM
Parent terms: is a syndromic X-linked intellectual disability; is a X-linked recessive disease; is a syndrome
